Organism: Mus musculus
Source: Alliance of Genome Resources disease annotations
Evidence codes: IEA electronic annotation

Associated genes (1):
- Snrnp200 (small nuclear ribonucleoprotein 200 (U5)): implicated via orthology, IEA based on BRR2 (Sce), SNRNP200 (Hsa), snrp-200 (Cel)

Disease: retinitis pigmentosa 33
A retinitis pigmentosa that has material basis in mutation in the SNRNP200 gene on chromosome 2q11.
Identifier: DOID:0110366
Synonyms: RP33; SNRNP200-RELATED CONDITION; SNRNP200-RELATED DISORDERS; SNRNP200-RELATED DOMINANT RETINOPATHY
Parent terms: is a autosomal dominant disease; is a retinitis pigmentosa
